Organism: Bos taurus
Source: Gene Ontology annotations
Aspect: molecular function
Evidence codes: IBA biological aspect of ancestor; IEA electronic annotation; ISS sequence or structural similarity

Genes annotated directly (1):
- LHCGR: enables, IEA; IBA; ISS

GO term: luteinizing hormone receptor activity
Combining with luteinizing hormone (also called lutropin) to initiate a change in cell activity.
Identifier: GO:0004964
Synonyms: LH receptor; LHR; lutropin receptor
Parent terms: is a G protein-coupled receptor activity; is a protein-hormone receptor activity
